Organism: Homo sapiens
Source: Harmonizome dataset HMDB Metabolites of Enzymes
Set type: metabolite
Association: protein-metabolite associations by manual literature curation
Measurement: association by literature curation

Genes (34):
- APOA1 (apolipoprotein A1)
- APOA4 (apolipoprotein A4)
- APOA5 (apolipoprotein A5)
- APOB (apolipoprotein B)
- APOC3 (apolipoprotein C3)
- APOE (apolipoprotein E)
- CD36 (CD36 molecule (CD36 blood group))
- CEL (carboxyl ester lipase)
- CES1 (carboxylesterase 1)
- CETP (cholesteryl ester transfer protein)
- CPT1A (carnitine palmitoyltransferase 1A)
- CPT1B (carnitine palmitoyltransferase 1B)
- CPT2 (carnitine palmitoyltransferase 2)
- DGAT1 (diacylglycerol O-acyltransferase 1)
- DGAT2 (diacylglycerol O-acyltransferase 2)
- LIPA (lipase A, lysosomal acid type)
- LIPC (lipase C, hepatic type)
- LIPE (lipase E, hormone sensitive type)
- LIPF (lipase F, gastric type)
- LIPG (lipase G, endothelial type)
- LPL (lipoprotein lipase)
- MGLL (monoglyceride lipase)
- MOGAT1 (monoacylglycerol O-acyltransferase 1)
- MOGAT2 (monoacylglycerol O-acyltransferase 2)
- MOGAT3 (monoacylglycerol O-acyltransferase 3)
- MTTP (microsomal triglyceride transfer protein)
- P4HB (prolyl 4-hydroxylase subunit beta)
- PLB1 (phospholipase B1)
- PNLIP (pancreatic lipase)
- PNLIPRP1 (pancreatic lipase related protein 1)
- PNLIPRP2 (pancreatic lipase related protein 2 (gene/pseudogene))
- PNPLA3 (patatin like domain 3, 1-acylglycerol-3-phosphate O-acyltransferase)
- PNPLA4 (patatin like domain 4, phospholipase and triacylglycerol lipase)
- SLC27A1 (solute carrier family 27 member 1)

Set: TG(24:1(15Z)/14:1(9Z)/18:3(9Z,12Z,15Z))
Link: http://www.hmdb.ca/metabolites/HMDB52038
